GOBP_VENTRICULAR_CARDIAC_MUSCLE_TISSUE_DEVELOPMENT
Homo sapiens, MSigDB 2026.2.Hs, GO biological process

ventricular cardiac muscle tissue development

Exact source: GO:0003229

Members (47):
- SMAD7 (SMAD family member 7)
- PKP2 (plakophilin 2)
- MYBPC3 (myosin binding protein C3)
- TGFBR1 (transforming growth factor beta receptor 1)
- NOG (noggin)
- TBX5 (T-box transcription factor 5)
- TGFB2 (transforming growth factor beta 2)
- TNNT2 (troponin T2, cardiac type)
- ID2 (inhibitor of DNA binding 2)
- TPM1 (tropomyosin 1)
- MBD2 (methyl-CpG binding domain protein 2)
- MBD1 (methyl-CpG binding domain protein 1)
- RYR2 (ryanodine receptor 2)
- MYH6 (myosin heavy chain 6)
- LRP2 (LDL receptor related protein 2)
- HOPX (HOP homeobox)
- SMAD4 (SMAD family member 4)
- TGFBR3 (transforming growth factor beta receptor 3)
- HAND1 (heart and neural crest derivatives expressed 1)
- IRX3 (iroquois homeobox 3)
- DLL4 (delta like canonical Notch ligand 4)
- FOXH1 (forkhead box H1)
- TNNC1 (troponin C1, slow skeletal and cardiac type)
- MBD3 (methyl-CpG binding domain protein 3)
- NKX2-5 (NK2 homeobox 5)
- TGFB1 (transforming growth factor beta 1)
- FGFR2 (fibroblast growth factor receptor 2)
- ZFPM2 (zinc finger protein, FOG family member 2)
- POU4F1 (POU class 4 homeobox 1)
- MYL3 (myosin light chain 3)
- EDNRA (endothelin receptor type A)
- RBPJ (recombination signal binding protein for immunoglobulin kappa J region)
- FKBP1A (FKBP prolyl isomerase 1A)
- MYL2 (myosin light chain 2)
- BMP10 (bone morphogenetic protein 10)
- ENG (endoglin)
- DSG2 (desmoglein 2)
- TNNI3 (troponin I3, cardiac type)
- MYH7 (myosin heavy chain 7)
- ISL1 (ISL LIM homeobox 1)
- DSP (desmoplakin)
- ADAMTS9 (ADAM metallopeptidase with thrombospondin type 1 motif 9)
- NOTCH1 (notch receptor 1)
- NRG1 (neuregulin 1)
- MED1 (mediator complex subunit 1)
- PROX1 (prospero homeobox 1)
- BMPR1A (bone morphogenetic protein receptor type 1A)
